Transcription factor: ZNF275 (zinc finger protein 275)
Species: Homo sapiens
Database: ChEA3 tissue library, endocrine glands
Content: genes co-expressed with the factor in samples of this tissue

Co-expressed genes (300):
ALAS1, CYP17A1, FADS2, C2CD2, CYP21A2, GRAMD1B, ABCB1, SLC23A2, RUNDC3B, CYP11B1, RDX, EPB41L1, CILK1, SERPINA5, STAR, DHCR24, SLC47A1, SLC16A9, BABAM2, SH3BP5, SLC1A4, ALDH3A2, MAP3K15, ASTN1, HSD3BP2,
MYZAP, NR5A1, RGN, GNS, GASK1B, MAPK4, DNER, RBBP7, EPHX1, FBXL7, FAM222A, AS3MT, ST3GAL4, SEMA6A, OXR1, ELOVL5, SOAT1, PLBD2, AADAC, CYB5B, SCAP, SCARB1, ASB4, VTN, SLC46A1,
GATA6, KCNK3, CYP11A1, LONP1, NDRG4, HSD3B2, DDR2, CYP21A1P, KCNN2, TNXA, PON1, CCDC69, NKAIN1, CNTN1, PTPRH, PAPSS2, PEG3, AOX1, TGFBR3, MC2R, IGSF11, FDX1, NPTX2, COBLL1, SH3PXD2B,
PAK5, ROBO1, NPTX1, HSPD1, ITGA8, PLB1, LRRTM3, JAZF1, VAT1L, KLF14, MRAS, AOC3, MAP3K5, CIMIP2B, FADS1, HMGCS1, MBNL3, ALAD, QPCT, MYO7A, ERN1, PRKCA, ALPL, COL6A4P1, SLC18A1,
ST8SIA3, REPS2, SEZ6L, ASB13, SQLE, ALKAL2, AKR1B1, SORCS3, TSHZ2, ATP4A, RP1-20N18.4, PLCL2, ACACA, GSTA1, CYP11B2, IDH1, ATRNL1, LRRC8B, NXPH1, AGTR1, AQP2, SEPTIN6, PRKACA, PGM5, RP11-537H15.4,
RAPGEF4, KCNJ5, HS6ST1, NTSR2, PDE8A, FNDC9, RGS7BP, DUSP16, CREBL2, CHGB, HAO2, NADK, POR, PPP1R17, LRRN3, STEAP4, SIMC1, ITGA1, HSD3BP1, PLD1, CYP19A1, PDGFD, MSMO1, TMEM97, RAB30,
KCTD3, DDB1, PPM1E, C7, PIRT, APOE, ABCB4, RNF144A, CYYR1, MRAP2, ALDH2, LYVE1, FAM43B, AC000041.10, SLC26A2, LSS, XYLT1, TBC1D4, NEUROD4, AKAP7, ATP2B3, BBS2, RORA, TCAF1, VCAM1,
PPP2R1A, SLC16A2, FOXO4, NRCAM, SHISA8, LDLR, SNX21, AVPR1A, LAMC3, MOCOS, TRIM24, MGST1, HEPH, MSI2, CYB561A3, IDI1, ABCD1, IREB2, NRTN, FREM1, FDPS, CBLN4, SKAP1, KCNK2, CHRNA3,
DPP10, RAB31, IQSEC1, HS6ST3, HS2ST1, RBM22P3, SLC6A2, TM7SF2, BST2, TMEM63C, SCD5, PITRM1, KLHL4, DLK1, DHCR7, CDKN1C, FOSL2, MCFD2, CPEB4, WNK3, HSD17B11, FBLN5, SEPTIN4, ALPK3, PDZRN3,
HSD17B12, PEBP1, PHOX2B, ADGRL3, PELO, GRIA2, TBX3, SREBF1, SDC3, GNG3, ANTXR1, SYPL2, C1RL, EHD3, DGAT1, CTD-2104P17.1, ANKRD46, HSPB6, GSTA4, SC5D, EPHX2, PRKAR2B, QPRT, HADHB, TRUB1,
KCNA4, NRK, MOXD1, COL15A1, MAPK8IP1, PHACTR2, DGKG, CYP51A1, EDNRB, BMPR2, NLK, DAAM2, HSPA9, MIMS2, CCN4, PTGFRN, HMGCR, ELP1, TMOD1, ATP2B4, MINAR1, GM2A, GAREM1, DGKK, COQ8A,
ADIPOR2, RP11-411G2.1, SHC3, MGARP, DECR1, HGF, ATPAF1, ETFDH, PLTP, ETNPPL, S1PR3, GPAM, FDXR, FAM163B, CALN1, SLC37A2, HOXC10, FBXO10, SYBU, EVX1, PGRMC1, DNAI3, NSG2, CRHBP, RNF150
